Organism: Homo sapiens
Source: ChEA3 tissue library, adipose
Content: genes co-expressed with the factor in samples of this tissue

Co-expressed genes (300):
RP11-814E24.1, LPO, RP11-153I24.5, MC2R, TUBB4A, PTCHD1, CACNA1B, KCNK10, DNAH2, MROH7, TREML2, DPYSL5, POU2AF1, RD3, ANKLE1, PPP2R2C, RP11-12A20.7, TLCD3B, HLA-V, ATP1A3, GABRP, RP11-382D8.5, GOLGA6L1, REXO1L1P, SCGB3A2,
ABHD12B, MAS1, HHLA1, C10orf53, ST8SIA2, ITIH6, PAX4, CALB1, MUC17, C13orf42, STRC, LMX1B, GLRA3, NOS1, C10orf71, CYP8B1, MAP3K15, RP11-240B13.2, FAM169BP, CACNG8, ZDHHC22, HAP1, RASGEF1A, MAB21L4, AC009299.4,
SFTPB, MAST1, SLC35E3, HHLA2, ZNF556, VWA3B, MYT1L, CFAP92, IGLON5, KASH5, HRG, MOBP, IRAK1BP1, CA5A, C9orf152, PCDH11Y, DAO, RP1L1, PCSK5, RP11-432M8.5, MTCO1P1, TMPRSS13, RSPH10B2, CRX, CFAP74,
RIMS2, IRGM, CEACAM22P, SPC25, AP005901.1, TESMIN, AL356289.1, SSX2, RHBG, MPIG6B, CACNA1F, FAM180B, TMEM182, MDS2, FAXC, DUOX2, STAC2, SLC4A5, GABRQ, FSIP2, LRRK1, KCNA7, PLEKHD1, KCNJ6, GOLGA6L7,
GNG4, SLC44A3-AS1, CCDC33, EMX1, FUT3, TTBK1, RP11-566K19.12, CYSLTR1, CFAP54, BSND, MAP3K9, NAT16, SLC5A5, NIBAN3, SRRM4, RP11-104H15.12, WFDC1, MUC12, KLK2, SGSM1, TSPAN10, CATSPERG, PROM2, OTOG, SLC6A11,
MAB21L3, CDHR4, FGD5P1, PRR19, ATXN3, SRRM1P3, SULT1B1, WDR87, SH2D3A, LRTOMT, SLC26A8, ALG3P1, ST8SIA5, AL023806.1, COX6B2, PTGES3L, ZNF620, NPAP1, HMGB1P39, HAMP, MCF2L2, ASTN2, ATP9B, HTR1D, IZUMO2,
ERVW-2, SACK1C, B3GALT5, CASP14, OPHN1, NADSYN1, HYDIN, TNR, TNFRSF9, UTS2B, SCN2B, C3P1, TMEM212, DGKB, TMEM145, KLF2P4, MUC4, IYD, ZNF793, DNAH3, RNFT2, HERC2P5, MED15P9, AGBL1, HERC2P8,
CTD-2311M21.2, ACBD7, CYP2B6, ORC4, EIF4E1B, RP5-1000K24.2, CDH8, GRM4, MYCBPAP, SPIRE2, NPAP1P6, CHRNB4, PRR30, RPH3A, MUCL3, SLCO1A2, SPATA31D1, LDHBP1, NCAN, SSX2B, C4orf36, SLC13A5, RP11-1023L17.2, RPL39L, C12orf76,
ZNF554, ADGRF1, VAX1, SLC12A3, INAVA, NOS2P3, OR4A14P, AL354828.1, RP11-231P20.2, NEDD4, PGM5P2, GPC2, ELOCP33, CFAP97D1, KPNA5, HELB, SLC6A20, ZNF519, STK33, APOA2, AQP6, ZNF774, OR7E94P, AC110926.4, XKR9,
AC079248.1, ZNF716, FRK, CCDC150, GPR82, WASF4P, UNC80, FAR2P1, CIMIP5, OLA1P3, AC007040.11, LIN28A, BCL2L14, PCDH11X, HTR3C, DAND5, MUC3A, PLEKHS1, NXPH1, SULT2A1, FRG2DP, GALNTL6, KIR3DL2, OR10H5, SLC27A5,
KCNJ9, MORN3, CAPN13, KRT9, ADAMTSL3, GABRB2, LINC02898, TCF23, SLC9A4, KCNN1, C2CD3, PACRGL, L2HGDH, EYA3, RP11-404K5.2, FIRRM, SVOP, PDE4C, PRR23B, ZNF365, LYPD5, RP11-624J6.2, TBC1D8B, TERB1, DBF4B,
SLC26A9, ZKSCAN3, FOXB1, SPATA2P1, FAM227A, CCDC125, AGBL4, ADAM3A, U82695.5, RP11-823P9.3, MIPOL1, GSG1, MTND5P32, TARDBPP2, GNRHR2, RPS6P20, MTCO1P25, PRR20C, GNAO1, SPRED3, MTND5P35, ASCL1, KIF6, P2RX5-TAX1BP3, C19orf84

Transcription factor: HOXB13 (homeobox B13)
